Organism: Homo sapiens
Source: Enrichr library Orphanet Augmented 2021
Set type: genes associated with a disease
Resource: http://www.orphadata.org/

Genes (101):
- ABCE1 (ATP binding cassette subfamily E member 1)
- AIMP1 (aminoacyl tRNA synthetase complex interacting multifunctional protein 1)
- AK6 (adenylate kinase 6)
- ASNSD1 (asparagine synthetase domain containing 1)
- BCAS2 (BCAS2 pre-mRNA processing factor)
- BCCIP (BRCA2 and CDKN1A interacting protein)
- BRIX1 (biogenesis of ribosomes BRX1)
- CCT4 (chaperonin containing TCP1 subunit 4)
- CCT8 (chaperonin containing TCP1 subunit 8)
- CDC123 (cell division cycle 123)
- CEBPZ (CCAAT enhancer binding protein zeta)
- CHAC2 (ChaC glutathione specific gamma-glutamylcyclotransferase 2)
- COA6 (cytochrome c oxidase assembly factor 6)
- COIL (coilin)
- COPS3 (COP9 signalosome subunit 3)
- DCAF13 (DDB1 and CUL4 associated factor 13)
- DCUN1D5 (defective in cullin neddylation 1 domain containing 5)
- DPM1 (dolichyl-phosphate mannosyltransferase subunit 1, catalytic)
- DRG1 (developmentally regulated GTP binding protein 1)
- EEF1E1 (eukaryotic translation elongation factor 1 epsilon 1)
- EIF2S1 (eukaryotic translation initiation factor 2 subunit alpha)
- EIF3M (eukaryotic translation initiation factor 3 subunit M)
- GPN3 (GPN-loop GTPase 3)
- GTPBP4 (GTP binding protein 4)
- ILF2 (interleukin enhancer binding factor 2)
- LRR1 (leucine rich repeat protein 1)
- LSM3 (LSM3 homolog, U6 small nuclear RNA and mRNA degradation associated)
- LSM5 (LSM5 homolog, U6 small nuclear RNA and mRNA degradation associated)
- LTV1 (LTV1 ribosome biogenesis factor)
- MAIP1 (matrix AAA peptidase interacting protein 1)
- METAP2 (methionyl aminopeptidase 2)
- METTL18 (methyltransferase 18, RPL3 N3(tau)-histidine)
- METTL5 (methyltransferase 5, N6-adenosine)
- MIX23 (mitochondrial matrix import factor 23)
- MMADHC (metabolism of cobalamin associated D)
- MRPL1 (mitochondrial ribosomal protein L1)
- MRPL13 (mitochondrial ribosomal protein L13)
- MRPL32 (mitochondrial ribosomal protein L32)
- MRPL39 (mitochondrial ribosomal protein L39)
- MRPL47 (mitochondrial ribosomal protein L47)
- MRPL50 (mitochondrial ribosomal protein L50)
- MRPL58 (mitochondrial ribosomal protein L58)
- MRPS35 (mitochondrial ribosomal protein S35)
- MTERF3 (mitochondrial transcription termination factor 3)
- NDUFAB1 (NADH:ubiquinone oxidoreductase subunit AB1)
- NIFK (nucleolar protein interacting with the FHA domain of MKI67)
- NIP7 (nucleolar pre-rRNA processing protein NIP7)
- NOL11 (nucleolar protein 11)
- NOP58 (NOP58 ribonucleoprotein)
- NPM1 (nucleophosmin 1)
- NUFIP1 (nuclear FMR1 interacting protein 1)
- PAK1IP1 (PAK1 interacting protein 1)
- PNO1 (partner of NOB1 homolog)
- POLR1F (RNA polymerase I subunit F)
- POLR2K (RNA polymerase II, I and III subunit K)
- POMP (proteasome maturation protein)
- PSMA1 (proteasome 20S subunit alpha 1)
- PSMA2 (proteasome 20S subunit alpha 2)
- PSMA3 (proteasome 20S subunit alpha 3)
- PSMA4 (proteasome 20S subunit alpha 4)
- PSMA5 (proteasome 20S subunit alpha 5)
- PSMC2 (proteasome 26S subunit, ATPase 2)
- PSMD14 (proteasome 26S subunit, non-ATPase 14)
- PUS3 (pseudouridine synthase 3)
- PWP1 (PWP1 homolog, endonuclein)
- RAN (RAN, member RAS oncogene family)
- RBIS (ribosomal biogenesis factor)
- RBM34 (RNA binding motif protein 34)
- RIOK2 (RIO kinase 2)
- RPF1 (ribosome production factor 1 homolog)
- RPF2 (ribosome production factor 2 homolog)
- RPL26L1 (ribosomal protein L26 like 1)
- RPP40 (ribonuclease P/MRP subunit p40)
- RSL24D1 (ribosomal L24 domain containing 1)
- SAAL1 (serum amyloid A like 1)
- SF3B6 (splicing factor 3b subunit 6)
- SNRPB2 (small nuclear ribonucleoprotein polypeptide B2)
- SNRPE (small nuclear ribonucleoprotein polypeptide E)
- SNRPF (small nuclear ribonucleoprotein polypeptide F)
- SNRPG (small nuclear ribonucleoprotein polypeptide G)
- SSBP1 (single stranded DNA binding protein 1)
- TAF9 (TATA-box binding protein associated factor 9)
- TEX30 (testis expressed 30)
- TFAM (transcription factor A, mitochondrial)
- TFB2M (transcription factor B2, mitochondrial)
- TIMM17A (translocase of inner mitochondrial membrane 17A)
- TIMM8A (translocase of inner mitochondrial membrane 8A)
- TIMM9 (translocase of inner mitochondrial membrane 9)
- TIPRL (TOR signaling pathway regulator)
- TMA16 (translation machinery associated 16 homolog)
- TMEM126A (transmembrane protein 126A)
- TOMM22 (translocase of outer mitochondrial membrane 22)
- TOMM5 (translocase of outer mitochondrial membrane 5)
- TPRKB (TP53RK binding protein)
- TRIAP1 (TP53 regulated inhibitor of apoptosis 1)
- TRMT10C (tRNA methyltransferase 10C, mitochondrial RNase P subunit)
- TXNDC9 (thioredoxin domain containing 9)
- VBP1 (VHL binding protein 1)
- YEATS4 (YEATS domain containing 4)
- ZC3H15 (zinc finger CCCH-type containing 15)
- ZCCHC10 (zinc finger CCHC-type containing 10)

Set: Combined oxidative phosphorylation defect type 30 ORPHA:478042
